ZBTB9 (zinc finger and BTB domain containing 9)
Homo sapiens, ChEA3 tissue library, colon

Content: genes co-expressed with the factor in samples of this tissue

Co-expressed genes (300):
ZBTB39, DBF4P1, RP11-114F3.5, RPL7P39, KBTBD4, RP11-71H17.1, PPIHP1, FAM86B2, RP11-173A6.2, CEP85, RPL18AP16, CYCSP39, KCNJ5-AS1, RP11-752P2.2, RP5-1107A17.2, AC107983.4, NAP1L1P3, POLR1E, RPS20P24, PRDX3P2, RP4-785G19.2, CMTM1, RP11-85G20.1, BUD31P2, RP11-347C18.1,
ATF4P3, CDC20P1, TUBB8B, CTD-3214H19.12, IPPK, RPL31P50, ABT1, TPT1P14, RP4-612C19.1, AC069154.4, RP11-621K7.1, PPIAP21, H2AZP5, COX6CP16, AC073135.2, RP5-1097F14.1, CTD-2302E22.1, RP11-83M16.1, PSMA2P2, EIF1P2, EEF1GP7, RP11-123J14.1, RPL7AP38, RP13-383K5.4, AC013404.1,
AC004069.1, RP11-188I24.1, RP11-4M23.4, HMGN2P23, HIGD1AP14, AC016712.2, CTD-2235C13.1, RP11-96J19.1, RBMXP1, RPS4XP23, RPSAP32, RP1-107N3.2, RP11-157L10.1, PRR13P7, RP11-371E8.2, ZNF679, RP11-44N12.4, RPS6P7, DSTNP4, RP11-61F5.1, H2AC2P, RP4-631H13.5, RP1-169I5.4, SLC25A5P9, RP11-10F11.2,
AC007386.3, CYCSP4, RP11-339A11.1, RP11-328J14.2, RP11-114F3.2, CTC-559E9.9, RP11-407P15.2, BDP1P, RP11-305L7.5, HMGN2P32, PIERCE1, TPRKBP1, RPL7P22, GEMIN5, TUBAP4, HLA-T, KRT17P8, RP11-444B24.2, CTAGE13P, CYCSP1, CTD-2315A10.1, MTERF3, CTC-209L16.1, RP11-655B23.1, AC007016.3,
SEC13P1, HNRNPA1P8, HNRNPA1P45, H2AZP3, BRIX1P1, IGLV7-35, LAMTOR5P1, RPS8P10, AC104978.1, CTD-2267D19.4, RPL6P25, HMGN2P31, KRTAP4-1, NDUFB4P12, CTB-47B11.1, RPS7P6, RPS27AP1, CYCSP45, SDR16C6P, TRBV5-5, AC096775.2, DDX47, CTC-448F2.6, AC008427.2, RPL31P61,
RP11-430C7.2, DSN1, CTAGE1, CENPP, RP11-496H15.2, PMPCA, RPL5P35, RP11-618I10.4, GDI2P1, PRDX1P1, RPL23AP49, RPL36P16, RP1-228P16.7, CKLF-CMTM1, RP11-983G14.3, RPS4XP20, RP11-766H1.1, SDHDP2, HMGN2P24, BMS1P15, EIF4A1P2, PFKM, MCM5, SELENOWP1, RPL23AP24,
EIPR1, HNRNPA1P20, NXT1, HNRNPA1P57, PHB1P3, TVP23CP2, CTB-33G10.1, RP11-342F17.1, RP11-690D19.1, HARBI1, KANSL2, RP11-126F18.2, RPL21P119, RPS15AP5, AP000721.4, RP11-165N19.2, SKIC8, TRAV13-1, RNF26, RP4-570O12.2, RPL7P57, RPS15AP17, LDHBP2, RP11-546B8.1, AC104076.2,
GAPDHP24, RPL23AP17, RP11-545M17.3, CBLL1, RPL23AP22, FTH1P1, RPL23AP85, RPL29P22, PSMG3, RP11-390K5.1, EPOR, RP11-118D22.3, HNRNPA1P74, RPLP2P1, SMKR1, RPL7P17, RPL30P14, RPUSD2, RP11-7G12.1, RP11-416L21.2, RPS27P20, RP11-63P12.2, AC013429.4, RP1-273G13.2, RP11-291L19.1,
NDUFB10P1, SLC7A10, RPL34P1, RP11-159H22.1, C1orf35, RPL23AP16, PRSS3P1, RPL35AP31, RP11-433O3.1, P2RY4, AURKAP1, RTN3P1, RP11-137N23.1, IFITM9P, RPS15AP40, TECRP2, RP11-480N24.4, RP11-34P1.2, DSTNP5, RP11-613F7.1, RP11-57C13.5, GINS2, RPS27P15, ACTN3, TPI1P2,
RP11-545M17.2, PRPF4, RPL23AP28, CTD-2515H24.1, RPL7P54, CTD-3131K8.1, RP11-6C10.1, RP13-926M18.1, BYSL, CD24P4, RP1-89D4.1, VDAC3P1, POLR3H, PSMD11, RP1-199J3.5, SMG8, DPP3P2, RPS15AP12, CCT8, SNRPCP4, PPIAP19, RP11-278C7.1, TRBV5-4, GRPEL1, TWNK,
SFR1, COIL, POP7, RPL21P28, RPS3P7, UQCRC2P1, NUP93, AC243756.1, NOC2L, ZNF367, EPOP, PKD2L1, NDUFB4P2, RP11-190G13.4, SLC39A6, CDC20, GPR21, DPH2, METTL15P1, FASTKD3, RP11-529K1.3, KTI12, RP11-20O24.1, RP11-24H1.1, NPM3,
NEIL2, AP000354.2, MRPS27, DSTNP2, KPNA2, CBX8, RP4-814D15.2, RPL7P7, RP11-79E3.1, PEBP1P2, RP11-274B21.4, CCT2, AC079922.2, GAPDHP29, RPL10AP1, RPL17P33, CTU2, ATP5MC1P5, EME1, ABCF2, POMGNT2, NUP188, ILF2, H2AZP1, GSTP1P1
